Organism: Homo sapiens
Source: ChEA3 tissue library, hematopoietic
Content: genes co-expressed with the factor in samples of this tissue

Co-expressed genes (300):
ARHGAP45 ARHGEF1 PREX1 RAPGEF1 FMNL1 SUN2 MAPK8IP3 RASAL3 LRCH4 CYTH1 HLA-B LIMD2 NBEAL2 GRK2 ARHGAP4 SEPTIN9 MYO1F ANAPC2 ABHD17A CORO1A SPOCK2 GMIP CSNK1G2 RNF166 SIPA1
CCDC88B MYO9B USF2 PITPNM1 ARAP1 STAT6 TMEM259 PARP10 TCIRG1 PPP1R9B SBNO2 MYH9 SBF1 IL10RA CIC LENG8 ARHGAP30 STK10 KMT2D RIN3 JUNB CYBA SRRM2 NOTCH1 TMC6
HLA-C NCOR2 DGKZ ZNF316 EFHD2 WAS FBRS RASGRP2 ARRB2 SPI1 CSK CICP14 ARHGEF2 MYO1G MLLT6 MARK2 HLA-E TBC1D10C ZMIZ2 SH3BP1 CLCN7 PLXNB2 ITGB2 PNPLA2 OGFR
PPP1R12C PACS1 ACAP1 SNRNP70 ZBTB7B CLASRP RARA HDAC10 TUBGCP6 HLA-A INPPL1 NPEPL1 CSNK1D SASH3 NUMA1 PLEC PTK2B MIB2 ATG16L2 PLCB2 RP11-958N24.1 CARD11 FGD3 PRR12 PKN1
AC013264.1 KCNAB2 EHBP1L1 FLNA NEURL4 DNM2 KDM6B INPP5D PLXND1 WASH5P LTB4R2 ADAM8 NOP53 DOCK2 MAP3K11 FAM53B PBX2 PBXIP1 UNC93B1 TSC22D4 TNK2 TYK2 AHNAK ARHGAP9 ABR
BRD2 FGR GAS7 RP5-966M1.6 PTPRJ RNASET2 ACAP3 PIEZO1 RGS14 DCAF15 MYO15B SH3BP2 REXO1 KIFC2 SPTBN5 SYTL1 TP53I13 TEPSIN EHD1 PNPLA6 GNAI2 IER2 ARHGEF18 FOSL2 JMJD7-PLA2G4B
NFAM1 ZNF865 RASA3 NLRP1 TLE5 TNRC18 BTG1 ADCY7 ITPKB RAP1GAP2 ADGRE5 PRAM1 ZFP36 APOBR LINGO3 DEF6 ZNF831 NDOR1 CCDC88C MCL1 CXCR4 INTS1 CTSZ AKAP17A RP11-1212A22.1
PPP6R2 PPP1R15A TRAPPC14 ARHGAP27 TMC8 KIF21B PTGER4 CHD3 TNFAIP3 ISY1-RAB43 GRK6 TNFRSF1B CYTH4 KDM5C PKD1P1 GRAMD4 CIITA KDM2A IQSEC1 TGFB1 UNC13D SLC6A6 VSIR PCNX3 TBC1D9B
PLEKHM2 DUSP1 RHOT2 KLF2 TGOLN2 RP4-816N1.8 THEMIS2 LAPTM5 DENND3 MYO18A LMF2 IZUMO4 IMPDH1 WIPF1 RNF213 FCHSD1 SF1 MIDN LSP1 DENND4B BMF ABHD16B ATXN2L PPP6R1 MAN2B1
KLF13 PPP1R18 USP19 MGAT1 FBRSL1 CILP PHRF1 ZYX RNPEPL1 DBNL CD7 AC093162.5 NADK TAP2 TEP1 MID1IP1 MEF2D ZDHHC8 MBD6 DDX17 FLII PIK3CD CARMIL3 KLF6 AC011330.5
CAPN15 PARVG ELF4 INO80E AP5Z1 ACADVL BTG2 TELO2 TNIP1 SRCAP ACIN1 ARRDC1 LPCAT1 AKAP13 TTC7A SH2B1 IKBKGP1 OSBPL5 AC000078.5 MAFK ZNF710 FAM78A PGGHG ATXN7L3 CSRNP1
ZZEF1 RPS6KA4 TMEM175 RELT FBXW5 TNFRSF14 VASP DDX39B ABCA7 PFKL AKT1 DOT1L IQGAP1 ABTB1 EEIG1 DGKD CHPF2 STX16-NPEPL1 PPM1F JUND STIMATE-MUSTN1 RCSD1 GAPDHP60 DOCK8 CAMTA2

Transcription factor: AKNA (AT-hook transcription factor)
